# proximal nail fold

Organism: Mus musculus
Source: Alliance of Genome Resources curated wild-type expression
Aspect: anatomical structure

Genes expressed here (2):
- Krt14 (keratin 14): (TS27, immunohistochemistry) PMID:21373883
- Krt15 (keratin 15): (TS27, immunohistochemistry) PMID:21373883

Identifier: EMAPA:37509
Parent terms: part of nail bed
